GO term: long-chain fatty acid binding
Species: Mus musculus
Database: Gene Ontology annotations
Description: Binding to a long-chain fatty acid. A long-chain fatty acid has an aliphatic tail containing 13 to 22 carbons.
Identifier: GO:0036041
Synonyms: long chain fatty acid binding
Parent terms: is a fatty acid binding
Child terms with annotated genes: icosatetraenoic acid binding (10); oleic acid binding (4); linoleic acid binding (1); stearic acid binding (2)
Aspect: molecular function
Evidence codes: IBA biological aspect of ancestor; IDA direct assay; IEA electronic annotation; ISO sequence orthology; ISS sequence or structural similarity

Genes annotated directly (7):
- Fabp2 (fatty acid binding protein 2, intestinal): enables, IBA; ISO; IEA
- Fabp3 (fatty acid binding protein 3, muscle and heart): enables, IBA; IEA; ISO
- Fabp4 (fatty acid binding protein 4, adipocyte): enables, IDA PMID:12077340
- Fabp9 (fatty acid binding protein 9, testis): enables, IBA
- Prr7 (proline rich 7 (synaptic)): enables, ISS; IEA; ISO
- Rida (reactive intermediate imine deaminase A homolog): enables, ISO
- Ucp1 (uncoupling protein 1 (mitochondrial, proton carrier)): enables, IDA PMID:23063128; IEA; ISO

Further genes annotated to more specific terms (14):
- Tmem175 (transmembrane protein 175)
- Gpr31b (G protein-coupled receptor 31, D17Leh66b region)
- Alox5ap (arachidonate 5-lipoxygenase activating protein)
- Fabp1 (fatty acid binding protein 1, liver)
- Cd36 (CD36 molecule)
- Pitpna (phosphatidylinositol transfer protein, alpha)
- Scp2 (sterol carrier protein 2, liver)
- Cyp4f14 (cytochrome P450, family 4, subfamily f, polypeptide 14)
- Hnf4a (hepatic nuclear factor 4, alpha)
- Stx3 (syntaxin 3)
- Pparg (peroxisome proliferator activated receptor gamma)
- Cyp4a14 (cytochrome P450, family 4, subfamily a, polypeptide 14)
- Snca (synuclein, alpha)
- Ppard (peroxisome proliferator activator receptor delta)
